Disease: Hydrolethalus
Species: Homo sapiens
Database: Orphanet rare diseases and associated genes
Description: Hydrolethalus (HLS) is a severe fetal malformation syndrome characterized by craniofacial dysmorphic features, central nervous system, cardiac, respiratory tract and limb abnormalities.
Identifier: ORPHA:2189
Parent terms: is a Other syndrome with a central nervous system malformation as a major feature; is a Orofacial clefting syndrome; is a Genetic syndrome with a central nervous system malformation as a major feature; is a Ciliopathy

Associated genes (2):
- KIF7 (kinesin family member 7): disease-causing germline mutation(s), PMID:21552264
- HYLS1 (HYLS1 centriolar and ciliogenesis associated): disease-causing germline mutation(s), PMID:15843405 PMID:18648327
